microRNA set: negative regulation of type II interferon production (GO:0032689)
Species: Mus musculus
Database: miEAA, GO Annotations indirect mature

microRNAs (82):
mmu-miR-466l-5p, mmu-miR-466i-5p, mmu-miR-125b-5p, mmu-miR-5125, mmu-miR-27a-5p, mmu-miR-1199-5p, mmu-miR-466d-5p, mmu-miR-125a-5p, mmu-miR-9-5p, mmu-miR-340-5p, mmu-miR-466m-3p, mmu-miR-3471, mmu-miR-706, mmu-miR-210-3p, mmu-miR-3087-3p, mmu-miR-669m-5p, mmu-miR-5135, mmu-miR-466n-5p, mmu-miR-883a-3p, mmu-miR-292a-5p, mmu-miR-5119, mmu-miR-3097-3p, mmu-miR-425-5p, mmu-miR-1b-5p, mmu-miR-149-5p,
mmu-miR-216a-5p, mmu-miR-142a-3p, mmu-miR-675-3p, mmu-miR-297c-5p, mmu-miR-1930-5p, mmu-miR-466j, mmu-miR-466o-3p, mmu-miR-182-5p, mmu-miR-375-3p, mmu-miR-1896, mmu-miR-3473c, mmu-miR-669h-3p, mmu-miR-1933-3p, mmu-miR-203-3p, mmu-miR-883b-3p, mmu-miR-297a-5p, mmu-miR-129-5p, mmu-miR-717, mmu-miR-3097-5p, mmu-miR-16-5p, mmu-miR-223-3p, mmu-miR-466l-3p, mmu-miR-466k, mmu-miR-466b-3p, mmu-miR-3085-3p,
mmu-miR-758-3p, mmu-miR-466c-3p, mmu-miR-205-5p, mmu-miR-434-3p, mmu-miR-487b-3p, mmu-miR-297b-5p, mmu-miR-1894-5p, mmu-miR-669k-3p, mmu-miR-216b-5p, mmu-miR-804, mmu-miR-466f-3p, mmu-miR-301b-3p, mmu-miR-343, mmu-miR-466m-5p, mmu-miR-1964-5p, mmu-miR-1195, mmu-miR-466h-5p, mmu-let-7e-5p, mmu-miR-34b-5p, mmu-miR-339-5p, mmu-miR-3110-5p, mmu-miR-27a-3p, mmu-miR-3089-5p, mmu-miR-126a-5p, mmu-miR-212-3p,
mmu-miR-760-3p, mmu-miR-3064-5p, mmu-miR-653-5p, mmu-miR-466p-3p, mmu-miR-10a-5p, mmu-miR-10b-5p, mmu-miR-290a-5p
